Organism: Rattus norvegicus
Source: Alliance of Genome Resources disease annotations
Evidence codes: IEA electronic annotation

Associated genes (1):
- Cfc1 (cryptic, EGF-CFC family member 1): implicated via orthology, IEA based on CFC1 (Hsa)

Disease: visceral heterotaxy 2
A visceral heterotaxy that has material basis in heterozygous mutation in the CFC1 gene on chromosome 2q21.
Identifier: DOID:0051017
Synonyms: HTX2; Visceral Heterotaxy 2, Autosomal
Parent terms: is a visceral heterotaxy; is a autosomal dominant disease
